Organism: Dictyostelium discoideum
Source: Gene Ontology annotations
Aspect: molecular function
Evidence codes: IEA electronic annotation

Genes annotated directly (2):
- DDB_G0295845: enables, IEA
- ddiA: enables, IEA

GO term: ribonuclease T2 activity
Catalysis of the reaction: a ribonucleotidyl-ribonucleotide-RNA + H2O = a 3'-end 3'-phospho-ribonucleotide-RNA + a 5'-end dephospho-ribonucleoside-RNA + H+. This reaction is a two-stage endonucleolytic cleavage to nucleoside 3'-phosphates and 3'-phosphooligonucleotides with 2',3'-cyclic phosphate intermediates.
Identifier: GO:0033897
Synonyms: acid ribonuclease activity; acid RNase activity; base-non-specific ribonuclease activity; Escherichia coli ribonuclease I' ribonuclease PP2 activity; non-base specific ribonuclease activity; nonbase-specific RNase activity
Parent terms: is a RNA endonuclease activity; is a phosphorus-oxygen lyase activity
